# protein localization to mitochondrion

Organism: Caenorhabditis elegans
Source: Gene Ontology annotations
Aspect: biological process
Evidence codes: IBA biological aspect of ancestor; IEA electronic annotation

A process in which a protein is transported to, or maintained in, a location within the mitochondrion.

Genes annotated directly (1):
- immp-2 (Mitochondrial inner membrane protease subunit 2;Peptidase S26 domain-containing protein): involved in, IEA; IBA

Genes annotated directly: involved in, IBA (4):
immp-1, mppa-1, mppb-1, ucr-1

Further genes annotated to more specific terms (26):
bcs-1 C34C12.8 cox-18 dnj-21 F32B4.2 F45G2.8 F53A3.7 F56B3.11 gop-3 haf-1 mtx-1 mtx-2 oxa-1 romo-1 scpl-4 timm-17B.1 timm-17B.2 timm-23 tin-44 tomm-20 tomm-22 tomm-40 tomm-7 tomm-70 Y62E10A.20
Y94A7B.11

Identifier: GO:0070585
Synonyms: protein localisation in mitochondrion; protein localization in mitochondrion
Parent terms: is a protein localization to organelle
Child terms with annotated genes: protein import into mitochondrial matrix (19); protein insertion into mitochondrial membrane (7)
